Organism: Mus musculus
Source: miEAA, miRPathDB GO Molecular function mature

microRNAs (13):
mmu-miR-302a-3p, mmu-miR-294-3p, mmu-miR-302b-3p, mmu-miR-412-3p, mmu-miR-1b-3p, mmu-miR-291a-3p, mmu-miR-295-3p, mmu-miR-3470b, mmu-miR-471-3p, mmu-miR-3097-5p, mmu-miR-105, mmu-miR-1983, mmu-miR-302d-3p

microRNA set: neutral amino acid transmembrane transporter activity
